microRNA set: UAGCUUA
Species: Homo sapiens
Database: miEAA, miRBase Seed family mature

microRNAs (1):
- hsa-miR-5579-3p
